CD8-positive, alpha-beta T cell differentiation involved in immune response
Bos taurus, Gene Ontology annotations

The process in which an antigenically naive CD8-positive, alpha-beta T cell acquires the specialized features of an effector, regulatory, or memory T cell as part of an immune response. Effector T cells include cells which provide T cell help or exhibit cytotoxicity towards other cells.

Identifier: GO:0002302
Parent terms: is a alpha-beta T cell activation involved in immune response; is a T cell differentiation involved in immune response; is a CD8-positive, alpha-beta T cell differentiation
Aspect: biological process
Evidence codes: IBA biological aspect of ancestor; IEA electronic annotation

Genes annotated directly (1):
- EOMES (eomesodermin): involved in, IBA; IEA
